# Enterovirus Meningitis

Organism: Homo sapiens
Source: Harmonizome dataset DisGeNET Gene-Disease Associations
Set type: disease
Association: gene-disease associations curated from genetic association studies
Measurement: genetic association by data aggregation from genome-wide association and other genetic association studies

Genes (7):
- S100B (S100 calcium binding protein B)
- IL4 (interleukin 4)
- LAMC2 (laminin subunit gamma 2)
- CSF2 (colony stimulating factor 2)
- ICAM1 (intercellular adhesion molecule 1)
- TNF (tumor necrosis factor)
- PTX3 (pentraxin 3)

Link: https://www.disgenet.org/browser/0/1/0/C0276430
